GO term: phosphatidylinositol 3-kinase complex, class IB
Species: Xenopus tropicalis
Database: Gene Ontology annotations
Description: A class I phosphatidylinositol 3-kinase complex that possesses 1-phosphatidylinositol-4-phosphate 3-kinase activity; comprises a catalytic class IB phosphoinositide 3-kinase (PI3K) subunit and an associated regulatory subunit that is larger than, and unrelated to, the p85 proteins present in class IA complexes. Class IB PI3Ks are stimulated by G-proteins and do not interact with the SH2-domain containing adaptors that bind to Class IA PI3Ks.
Identifier: GO:0005944
Synonyms: 1-phosphatidylinositol-4-phosphate 3-kinase, class IB complex; class IB PI3K complex; phosphoinositide 3-kinase complex, class IB
Parent terms: is a phosphatidylinositol 3-kinase complex, class I
Aspect: cellular component
Evidence codes: IBA biological aspect of ancestor; IEA electronic annotation

Genes annotated directly (4):
- pik3ca (phosphatidylinositol-4,5-bisphosphate 3-kinase catalytic subunit alpha): part of, IBA
- pik3r6 (phosphoinositide-3-kinase regulatory subunit 6): part of, IEA
- pik3cg (phosphatidylinositol-4,5-bisphosphate 3-kinase catalytic subunit gamma): part of, IBA
- pik3r5 (phosphoinositide-3-kinase regulatory subunit 5): part of, IEA
